IGF2 (Homo sapiens): relations recorded in MSigDB transcription factor motif sets

IGF2 has its expression controlled by GATA1; LMO2; MAZ; MYOD1; PAX4; PBX1; SP1; TCF3; ZEB1.